GO term: GDP-L-fucose biosynthetic process
Species: Bos taurus
Database: Gene Ontology annotations
Description: The chemical reactions and pathways resulting in the formation of GDP-L-fucose, a substance composed of L-fucose in glycosidic linkage with guanosine diphosphate.
Identifier: GO:0042350
Synonyms: GDP-L-fucose anabolism; GDP-L-fucose biosynthesis; GDP-L-fucose formation; GDP-L-fucose synthesis
Parent terms: is a nucleotide-sugar biosynthetic process; is a GDP-L-fucose metabolic process
Child terms with annotated genes: 'de novo' GDP-L-fucose biosynthetic process (2); GDP-L-fucose salvage (2)
Aspect: biological process
Evidence codes: IEA electronic annotation

Genes annotated directly (1):
- FPGT (fucose-1-phosphate guanylyltransferase): involved in, IEA

Further genes annotated to more specific terms (3):
- FCSK (fucose kinase)
- GFUS (GDP-L-fucose synthase)
- GMDS (GDP-mannose 4,6-dehydratase)
